Organism: Homo sapiens
Source: Harmonizome dataset COMPARTMENTS Curated Protein Localization Evidence Scores
Set type: cellular component
Association: protein-cellular component associations by integrating evidence from manual literature curation
Measurement: association by literature curation

Genes (62):
RPS8 RPS15 RPS16 RPS17 RPS10 RPS11 RPS12 RPS13 HBA2 RPS15A HBA1 ZNF713 RPS3A RPS14 RPS19 RPS18 RPS9 RPS2 RPS3 RPS5 RPS6 RPS7 RPS4X RPS27A MRPS33
KGD4 RPSA FAU RPS18P12 MRPS21 MRPS22 RPS21 RPS20 RPS23 RPS25 RPS24 RPS27 RPS26 RPS4Y1 MRPS6 MRPS9 MRPS17 RPS28 RPS29 MRPS16 MRPS24 MRPS26 MRPS28 MRPL42 RACK1
MRPS18C MRPS18B MRPS15 MRPS18A MRPS7 MRPS11 MRPS35 UBA52 MRPS31 MRPS12 DAP3 MRPS2

Gene list: small ribosomal subunit
The smaller of the two subunits of a ribosome. (Gene Ontology, GO_0015935)
